# mRNA export from nucleus

Organism: Homo sapiens
Source: miEAA, miRPathDB GO Biological process mature

microRNAs (12):
hsa-miR-1-3p, hsa-miR-125b-5p, hsa-miR-186-5p, hsa-miR-222-3p, hsa-miR-30a-3p, hsa-miR-376a-2-5p, hsa-miR-423-3p, hsa-miR-517b-3p, hsa-miR-517c-3p, hsa-miR-5681a, hsa-miR-615-3p, hsa-miR-652-3p
